abnormal circulating ghrelin level
Mus musculus, Mouse Genome Informatics, Mammalian Phenotype annotations of single-gene genotypes

any anomaly in the blood concentration of the peptide hormone produced mainly by P/D1 cells lining the fundus of the stomach and epsilon cells of the pancreas that stimulates hunger and serves as a potent stimulator of growth hormone from the anterior pituitary gland; in addition to stimulating appetite and growth, ghrelin also plays various roles in energy homeostasis, neuropathy, and in the cardiovascular and immune systems

Identifier: MP:0011611
Parent terms: is a abnormal circulating hormone level
Child terms with annotated genes: increased circulating ghrelin level (9); decreased circulating ghrelin level (4)

Genes whose perturbation gives this phenotype (2):
- Trhr (thyrotropin releasing hormone receptor): Trhr<tm1Bau>/Trhr<tm1Bau> PMID:25490146
- Mboat4 (membrane bound O-acyltransferase domain containing 4): Mboat4<tm1Jagu>/Mboat4<tm1Jagu> PMID:19503064

Further genes annotated to more specific terms (10):
Gnas, Snap25, Grn, Htr2c, Snord116, Sst, Cort, Gh, Gpr26, Arv1
